Organism: Danio rerio
Source: Alliance of Genome Resources curated wild-type expression (part 2 of 2)
Aspect: zebrafish anatomy
Further genes annotated only to more specific terms: 674

Genes expressed here, continued:
- lima1a: (Pharyngula:High-pec, RNA in situ); (Hatching:Long-pec, RNA in situ)
- cdx4: (Segmentation:26+ somites, RNA in situ); (Pharyngula:Prim-5, RNA in situ); 1 more
- ms4a17a.17: (Larval:Day 4, RNA in situ) PMID:20186339
- arap3: (Segmentation:20-25 somites, RNA in situ) PMID:24163130
- cacnb3a (calcium voltage-gated channel auxiliary subunit beta 3a): (Pharyngula:Prim-5, RNA in situ) PMID:19035348
- ldha: (Pharyngula:Prim-25, RNA in situ); (Pharyngula:Prim-5, RNA in situ); 3 more
- camk2g1: (Pharyngula:Prim-5, RNA in situ); (Segmentation:20-25 somites, RNA in situ); 3 more
- si:dkeyp-77h1.4: (Segmentation:20-25 somites, RNA in situ); (Pharyngula:Prim-5, RNA in situ); 5 more
- qkia: (Pharyngula:Prim-25, RNA in situ); (Pharyngula:Prim-15, RNA in situ)
- rasd4: (Segmentation:20-25 somites, RNA in situ); (Segmentation:26+ somites, RNA in situ); 1 more
- mpi: (Segmentation:20-25 somites, RNA in situ); (Hatching:Long-pec, RNA in situ); 5 more
- atcaya: (Pharyngula:Prim-5, RNA in situ); (Hatching:Long-pec, RNA in situ); 1 more
- rundc3ab: (Segmentation:26+ somites, RNA in situ); (Pharyngula:Prim-25, RNA in situ); 3 more
- stx1b: (Segmentation:14-19 somites, RNA in situ)
- mb: (Adult, RNA in situ) PMID:19218513
- gnb5b: (Pharyngula:Prim-25, RNA in situ); (Pharyngula:Prim-5, RNA in situ); 5 more
- rhpn2: (Pharyngula:Prim-25, RNA in situ); (Segmentation:20-25 somites, RNA in situ); 5 more
- met: (Segmentation:20-25 somites, RNA in situ); (Pharyngula:Prim-5, RNA in situ); 1 more
- bdnf: (Segmentation:26+ somites, RNA in situ); (Segmentation:20-25 somites, RNA in situ); 3 more
- pmchl: (Larval:Protruding-mouth, RNA in situ) PMID:30791235
- inab: (Segmentation:26+ somites, RNA in situ); (Pharyngula:High-pec, RNA in situ); 6 more
- pdzd4: (Segmentation:26+ somites, RNA in situ); (Segmentation:20-25 somites, RNA in situ); 3 more
- ywhaba: (Pharyngula:Prim-5, RNA in situ) PMID:17127101
- stum: (Pharyngula:Prim-5, RNA in situ)
- isl1a: (Segmentation:26+ somites, RNA in situ); (Pharyngula:Prim-5, RNA in situ); 8 more
- gapdhs: (Hatching:Long-pec, RNA in situ); (Pharyngula:High-pec, RNA in situ); 3 more
- igdcc3: (Segmentation:26+ somites, RNA in situ); (Segmentation:20-25 somites, RNA in situ); 1 more
- rrm1 (ribonucleotide reductase M1 polypeptide): (Pharyngula:Prim-5, RNA in situ); (Segmentation:26+ somites, RNA in situ); 1 more
- flrt2: (Pharyngula:High-pec, RNA in situ); (Hatching:Long-pec, RNA in situ); 6 more
- scg3: (Segmentation:26+ somites, RNA in situ); (Segmentation:20-25 somites, RNA in situ); 1 more
- necab2: (Segmentation:26+ somites, RNA in situ); (Pharyngula:Prim-5, RNA in situ); 3 more
- bhlhe22: (Larval:Day 5, RNA in situ); (Segmentation:20-25 somites, RNA in situ); 4 more
- onecut1: (Segmentation:20-25 somites, RNA in situ); (Pharyngula:Prim-5, RNA in situ); 6 more
- snap25b: (Segmentation:26+ somites, RNA in situ); (Pharyngula:Prim-5, RNA in situ); 3 more
- hoxb6b (homeobox B6b): (Segmentation:20-25 somites, RNA in situ); (Pharyngula:Prim-5, RNA in situ); 3 more
- ywhag1: (Segmentation:20-25 somites, RNA in situ); (Segmentation:26+ somites, RNA in situ); 3 more
- calb2a: (Pharyngula:High-pec, RNA in situ); (Pharyngula:Prim-5, RNA in situ); 4 more
- si:dkey-26c10.5 (si:dkey-26c10.5): (Pharyngula:Prim-25, RNA in situ)
- im:7157920: (Pharyngula:Prim-25, RNA in situ); (Segmentation:26+ somites, RNA in situ); 3 more
- atp1b3b: (Pharyngula:Prim-25, RNA in situ); (Pharyngula:Prim-15, RNA in situ)
- abca5: (Segmentation:20-25 somites, RNA in situ); (Pharyngula:Prim-5, RNA in situ); 3 more
- vamp2: (Pharyngula:Prim-15, RNA in situ); (Pharyngula:Prim-25, RNA in situ); 5 more
- sb:eu606 (sb:eu606): (Pharyngula:Prim-5, RNA in situ); (Pharyngula:Prim-15, RNA in situ); 4 more
- barhl2: (Hatching:Long-pec, RNA in situ); (Larval:Protruding-mouth, RNA in situ)
- pomgnt2: (Pharyngula:Prim-5, RNA in situ); (Segmentation:26+ somites, RNA in situ); 1 more
- mafbb (v-maf avian musculoaponeurotic fibrosarcoma oncogene homolog Bb): (Segmentation:20-25 somites, RNA in situ); (Pharyngula:Prim-5, RNA in situ); 3 more
- fgf13a: (Pharyngula:Prim-25, RNA in situ); (Pharyngula:Prim-5, RNA in situ); 4 more
- irx4a: (Segmentation:20-25 somites, RNA in situ); (Pharyngula:Prim-5, RNA in situ); 3 more
- stmn4: (Pharyngula:Prim-15, RNA in situ); (Segmentation:26+ somites, RNA in situ); 5 more
- mafaa: (Pharyngula:Prim-25, RNA in situ); (Pharyngula:High-pec, RNA in situ); 5 more
- gnao1b: (Segmentation:20-25 somites, RNA in situ); (Pharyngula:Prim-5, RNA in situ); 3 more
- pax2a: (Pharyngula:High-pec, RNA in situ); (Segmentation:26+ somites, RNA in situ); 8 more
- serinc1: (Pharyngula:Prim-5, RNA in situ)
- tspan7: (Pharyngula:Prim-25, RNA in situ); (Pharyngula:Prim-5, RNA in situ); 3 more
- gsna: (Segmentation:20-25 somites, RNA in situ); (Hatching:Long-pec, RNA in situ); 5 more
- mboat1: (Pharyngula:Prim-5, RNA in situ)
- sb:cb322: (Pharyngula:Prim-5, RNA in situ); (Segmentation:26+ somites, RNA in situ); 1 more
- cadm2a: (Pharyngula:Prim-15, RNA in situ); (Segmentation:26+ somites, RNA in situ); 6 more
- map1lc3a: (Segmentation:26+ somites, RNA in situ); (Segmentation:20-25 somites, RNA in situ); 1 more
- ikzf1: (Larval:Day 5, RNA in situ) PMID:20823231
- gipc2: (Pharyngula:Prim-25, RNA in situ); (Pharyngula:Prim-5, RNA in situ); 3 more
- pabpc1b: (Pharyngula:Prim-15, RNA in situ); (Pharyngula:Prim-25, RNA in situ)
- trpc7b (transient receptor potential cation channel, subfamily C, member 7b): (Pharyngula:Prim-5, RNA in situ) PMID:24038627
- sst1.1: (Pharyngula:Prim-25, RNA in situ); (Segmentation:20-25 somites, RNA in situ); 6 more
- myl9a: (Segmentation:14-19 somites, RNA in situ)
- ywhae1: (Pharyngula:Prim-5, RNA in situ) PMID:17127101
- atp1a3al: (Segmentation:20-25 somites, RNA in situ); (Segmentation:26+ somites, RNA in situ); 1 more
- khdrbs1b: (Pharyngula:Prim-5, RNA in situ); (Segmentation:20-25 somites, RNA in situ); 1 more
- gria4b: (Pharyngula:Prim-5, RNA in situ); (Segmentation:26+ somites, RNA in situ); 3 more
- ryr3: (Segmentation:20-25 somites, RNA in situ); (Pharyngula:Prim-15, RNA in situ); 3 more
- cntn1b: (Larval:Protruding-mouth, RNA in situ) PMID:15691716; (Hatching:Pec-fin, RNA in situ) PMID:15691716; 2 more
- vat1: (Pharyngula:Prim-15, RNA in situ); (Pharyngula:Prim-25, RNA in situ); 3 more
- sb:cb677 (sb:cb677): (Segmentation:20-25 somites, RNA in situ); (Pharyngula:Prim-5, RNA in situ); 1 more
- cadm3: (Hatching:Long-pec, immunohistochemistry) PMID:21456004; (Segmentation:14-19 somites, RNA in situ); 5 more
- plxna4: (Pharyngula:Prim-25, RNA in situ); (Pharyngula:Prim-5, RNA in situ); 3 more
- gpia: (Pharyngula:Prim-15, RNA in situ); (Segmentation:20-25 somites, RNA in situ); 3 more
- pkma: (Segmentation:26+ somites, RNA in situ); (Pharyngula:Prim-15, RNA in situ); 3 more
- uchl1: (Pharyngula:Prim-5, RNA in situ); (Segmentation:26+ somites, RNA in situ); 3 more
- mafba: (Hatching:Long-pec, RNA in situ) PMID:26253536; (Pharyngula:Prim-25, RNA in situ) PMID:26253536
- lmx1bb: (Larval:Day 4, RNA in situ) PMID:18053265; (Pharyngula:Prim-15, RNA in situ) PMID:27553035
- kcnd3: (Pharyngula:Prim-25, RNA in situ); (Pharyngula:High-pec, RNA in situ); 2 more
- hoxc6b: (Pharyngula:Prim-25, RNA in situ); (Hatching:Long-pec, RNA in situ); 5 more
- arfip2a: (Segmentation:14-19 somites, RNA in situ)
- adcyap1b: (Segmentation:26+ somites, RNA in situ); (Pharyngula:Prim-15, RNA in situ); 4 more
- pacsin1a: (Segmentation:26+ somites, RNA in situ); (Pharyngula:Prim-25, RNA in situ); 3 more
- tbx2b: (Pharyngula:Prim-5, RNA in situ); (Pharyngula:Prim-25, RNA in situ); 3 more
- spock3: (Hatching:Long-pec, RNA in situ); (Pharyngula:Prim-15, RNA in situ); 5 more
- tph2: (Pharyngula:Prim-25, RNA in situ); (Hatching:Long-pec, RNA in situ); 1 more
- sncgb: (Pharyngula:Prim-5, RNA in situ); (Pharyngula:Prim-15, RNA in situ); 3 more
- nefmb: (Pharyngula:Prim-5, RNA in situ) PMID:18572157
- itga9: (Pharyngula:Prim-25, RNA in situ); (Pharyngula:Prim-15, RNA in situ)
- exoc6: (Pharyngula:Prim-5, RNA in situ); (Pharyngula:Prim-15, RNA in situ); 3 more
- txnb: (Segmentation:20-25 somites, RNA in situ); (Pharyngula:Prim-5, RNA in situ); 3 more
- nrg1: (Pharyngula:Prim-5, RNA in situ) PMID:18599505
- prune2: (Segmentation:10-13 somites, RNA in situ) PMID:28300657
- ywhah: (Pharyngula:Prim-5, RNA in situ) PMID:17127101; (Segmentation:14-19 somites, RNA in situ) PMID:17127101
- tfap2b: (Segmentation:14-19 somites, RNA in situ)
- lbx1b: (Pharyngula:High-pec, RNA in situ); (Hatching:Long-pec, RNA in situ)
- vsx2: (Hatching:Long-pec, RNA in situ); (Pharyngula:Prim-5, RNA in situ); 5 more
- prkaa1: (Pharyngula:Prim-5, RNA in situ); (Pharyngula:Prim-15, RNA in situ); 5 more
- gnai2a: (Segmentation:20-25 somites, RNA in situ); (Segmentation:26+ somites, RNA in situ); 1 more
- col6a4a: (Pharyngula:Prim-5, RNA in situ); (Segmentation:26+ somites, RNA in situ); 1 more
- prox1a: (Segmentation:26+ somites, RNA in situ); (Pharyngula:Prim-15, RNA in situ); 3 more
- vamp1b: (Pharyngula:Prim-15, RNA in situ); (Pharyngula:High-pec, RNA in situ); 2 more
- pigh: (Pharyngula:Prim-5, RNA in situ); (Hatching:Long-pec, RNA in situ); 5 more
- gsta.1 (glutathione S-transferase, alpha tandem duplicate 1): (Hatching:Long-pec, RNA in situ); (Pharyngula:Prim-15, RNA in situ); 2 more
- klc1a: (Pharyngula:Prim-15, RNA in situ); (Pharyngula:Prim-25, RNA in situ); 3 more
- id:ibd1172: (Pharyngula:Prim-5, RNA in situ)
- mecp2: (Hatching:Long-pec, immunohistochemistry) PMID:25948585; (Adult, immunohistochemistry) PMID:25948585
- sb:eu445: (Pharyngula:Prim-25, RNA in situ); (Hatching:Long-pec, RNA in situ); 5 more
- camkvb (CaM kinase like vesicle associated b): (Segmentation:26+ somites, RNA in situ); (Segmentation:20-25 somites, RNA in situ); 3 more
- im:7158329: (Segmentation:14-19 somites, RNA in situ)
- dclk2a: (Segmentation:26+ somites, RNA in situ); (Segmentation:20-25 somites, RNA in situ); 1 more
- si:dkey-177p2.5: (Segmentation:26+ somites, RNA in situ); (Segmentation:14-19 somites, RNA in situ); 4 more
- shdb: (Segmentation:14-19 somites, RNA in situ)
- cux2a (cut like homeobox 2a): (Pharyngula:Prim-15, RNA in situ); (Pharyngula:Prim-25, RNA in situ)
- atp1a3b: (Pharyngula:Prim-5, RNA in situ)
- evx1: (Segmentation:26+ somites, RNA in situ); (Pharyngula:Prim-25, RNA in situ); 3 more
- vgll4l: (Pharyngula:Prim-5, RNA in situ); (Segmentation:26+ somites, RNA in situ); 1 more
- sb:cb247: (Pharyngula:Prim-25, RNA in situ); (Segmentation:26+ somites, RNA in situ); 3 more
- kctd15a: (Segmentation:14-19 somites, RNA in situ); (Pharyngula:Prim-5, RNA in situ); 4 more
- kiaa0513: (Pharyngula:Prim-5, RNA in situ); (Segmentation:14-19 somites, RNA in situ); 2 more
- kitb: (Segmentation:20-25 somites, RNA in situ); (Segmentation:26+ somites, RNA in situ); 4 more
- gadd45gb.1: (Segmentation:14-19 somites, RNA in situ)
- rgs7a: (Pharyngula:Prim-5, RNA in situ); (Segmentation:26+ somites, RNA in situ); 3 more
- wu:fq38g07: (Pharyngula:Prim-25, RNA in situ)
- stc2a: (Pharyngula:Prim-15, RNA in situ); (Pharyngula:High-pec, RNA in situ); 2 more
- elavl4: (Pharyngula:High-pec, RNA in situ); (Pharyngula:Prim-15, RNA in situ); 7 more
- neurod1: (Larval:Protruding-mouth, RNA in situ); (Pharyngula:Prim-25, RNA in situ) PMID:18599505; 2 more
- ntm: (Pharyngula:Prim-5, RNA in situ); (Pharyngula:Prim-15, RNA in situ); 3 more
- ncoa3: (Segmentation:26+ somites, RNA in situ); (Segmentation:20-25 somites, RNA in situ); 1 more
- lrrc3: (Hatching:Long-pec, RNA in situ); (Segmentation:20-25 somites, RNA in situ); 6 more
- hpdb: (Segmentation:14-19 somites, RNA in situ)
- jag1a: (Pharyngula:Prim-25, RNA in situ); (Pharyngula:Prim-5, RNA in situ); 5 more
- rgs17 (regulator of G protein signaling 17): (Hatching:Long-pec, RNA in situ); (Segmentation:26+ somites, RNA in situ); 5 more
- evlb: (Segmentation:26+ somites, RNA in situ); (Segmentation:20-25 somites, RNA in situ); 6 more
- cart2 (cocaine- and amphetamine-regulated transcript 2): (Pharyngula:High-pec, RNA in situ); (Larval:Day 5, RNA in situ); 6 more
- atp2b3a: (Hatching:Long-pec, RNA in situ); (Pharyngula:Prim-15, RNA in situ); 5 more
- en1b: (Pharyngula:Prim-25, RNA in situ); (Pharyngula:High-pec, RNA in situ); 5 more
- alcamb: (Hatching:Long-pec, RNA in situ); (Pharyngula:Prim-25, RNA in situ); 2 more
- heyl: (Pharyngula:High-pec, RNA in situ); (Pharyngula:Prim-25, RNA in situ); 5 more
- sfxn1: (Pharyngula:High-pec, RNA in situ); (Pharyngula:Prim-15, RNA in situ); 2 more
- th (tyrosine hydroxylase): (Larval:Day 4, RNA in situ) PMID:18164283; (Hatching:Long-pec, RNA in situ) PMID:18164283
- ache: (Segmentation:26+ somites, RNA in situ); (Pharyngula:Prim-15, RNA in situ); 5 more
- elfn1b: (Pharyngula:Prim-5, RNA in situ); (Segmentation:26+ somites, RNA in situ); 3 more
- glrx2: (Pharyngula:Prim-5, immunohistochemistry) PMID:22139372
- penkb: (Hatching:Long-pec, RNA in situ); (Pharyngula:Prim-15, RNA in situ); 5 more
- ccdc85b: (Segmentation:20-25 somites, RNA in situ); (Pharyngula:Prim-5, RNA in situ); 5 more
- slc17a6b (solute carrier family 17 member 6b): (Pharyngula:High-pec, RNA in situ); (Hatching:Long-pec, RNA in situ) PMID:19903880; 8 more
- lrrtm2: (Pharyngula:Prim-25, RNA in situ); (Segmentation:26+ somites, RNA in situ); 3 more
- mib1: (Pharyngula:High-pec, RNA in situ) PMID:17331493
- cnrip1a: (Hatching:Long-pec, RNA in situ) PMID:28687732; (Segmentation:20-25 somites, RNA in situ); 3 more
- tshz2: (Hatching:Long-pec, RNA in situ); (Pharyngula:Prim-5, RNA in situ)
- sox3: (Larval:Day 5, RNA in situ)
- wu:fq20e08: (Pharyngula:Prim-5, RNA in situ)
- lrfn5a: (Segmentation:20-25 somites, RNA in situ); (Pharyngula:Prim-15, RNA in situ); 5 more
- smad9: (Pharyngula:Prim-15, RNA in situ); (Pharyngula:Prim-25, RNA in situ); 3 more
- robo1: (Pharyngula:Prim-25, RNA in situ); (Segmentation:20-25 somites, RNA in situ); 4 more
- vsx1 (visual system homeobox 1 homolog, chx10-like): (Pharyngula:Prim-5, RNA in situ); (Pharyngula:High-pec, RNA in situ); 5 more
- lingo1b: (Segmentation:20-25 somites, RNA in situ); (Pharyngula:Prim-5, RNA in situ); 1 more
- ca2: (Pharyngula:Prim-25, RNA in situ); (Pharyngula:High-pec, RNA in situ); 5 more
- stmn2b: (Segmentation:14-19 somites, RNA in situ); (Pharyngula:Prim-25, RNA in situ); 6 more
- prkcaa: (Pharyngula:Prim-25, RNA in situ); (Segmentation:26+ somites, RNA in situ); 6 more
- exoc1l: (Segmentation:26+ somites, RNA in situ); (Pharyngula:Prim-5, RNA in situ); 1 more
- si:ch211-170a17.1: (Segmentation:14-19 somites, RNA in situ); (Segmentation:20-25 somites, RNA in situ); 2 more
- scn1laa: (Segmentation:26+ somites, RNA in situ); (Pharyngula:Prim-15, RNA in situ); 3 more
- syt4: (Segmentation:26+ somites, RNA in situ); (Pharyngula:Prim-5, RNA in situ); 1 more
- sp5l: (Pharyngula:High-pec, RNA in situ); (Hatching:Long-pec, RNA in situ)
- fxr1: (Larval:Protruding-mouth, immunohistochemistry) PMID:15326209
- desi2: (Segmentation:26+ somites, RNA in situ); (Segmentation:20-25 somites, RNA in situ); 1 more
- esrrb (estrogen related receptor beta): (Pharyngula:Prim-5, RNA in situ); (Pharyngula:High-pec, RNA in situ); 4 more
- im:7136398: (Pharyngula:Prim-15, RNA in situ); (Segmentation:14-19 somites, RNA in situ); 6 more
- rtn4rl2b: (Larval:Day 5, RNA in situ); (Pharyngula:High-pec, RNA in situ); 3 more
- aacs: (Pharyngula:Prim-25, RNA in situ); (Pharyngula:Prim-5, RNA in situ); 3 more
- cadm1b: (Hatching:Long-pec, RNA in situ); (Pharyngula:High-pec, RNA in situ); 5 more
- pvalb6: (Pharyngula:Prim-25, RNA in situ); (Hatching:Long-pec, RNA in situ); 5 more
- plpp7a (phospholipid phosphatase 7a (inactive)): (Segmentation:14-19 somites, RNA in situ)
- sox2: (Pharyngula:Prim-5, RNA in situ) PMID:28691257
- gas6: (Pharyngula:Prim-15, RNA in situ); (Pharyngula:Prim-25, RNA in situ)
- tmtc2a (transmembrane O-mannosyltransferase targeting cadherins 2a): (Pharyngula:Prim-5, RNA in situ); (Segmentation:20-25 somites, RNA in situ); 1 more
- snap25a: (Pharyngula:Prim-15, RNA in situ); (Segmentation:20-25 somites, RNA in situ); 7 more
- dld: (Segmentation:14-19 somites, immunohistochemistry) PMID:28648842; (Segmentation:14-19 somites, RNA in situ) PMID:28648842; 1 more
- calb2b: (Segmentation:20-25 somites, RNA in situ); (Hatching:Long-pec, RNA in situ); 3 more
- elfn2a: (Segmentation:20-25 somites, RNA in situ); (Larval:Day 5, RNA in situ); 6 more
- idh1: (Segmentation:26+ somites, RNA in situ); (Pharyngula:Prim-5, RNA in situ); 1 more
- kif5aa: (Pharyngula:Prim-15, RNA in situ); (Hatching:Long-pec, RNA in situ); 6 more
- hps5: (Segmentation:26+ somites, RNA in situ); (Pharyngula:Prim-5, RNA in situ); 4 more
- coro2aa: (Pharyngula:Prim-5, RNA in situ); (Pharyngula:Prim-15, RNA in situ); 3 more
- tal1: (Pharyngula:Prim-5, RNA in situ); (Segmentation:14-19 somites, RNA in situ); 6 more
- pvrl2l: (Pharyngula:Prim-25, RNA in situ); (Pharyngula:Prim-15, RNA in situ)
- im:7151712: (Segmentation:20-25 somites, RNA in situ); (Segmentation:26+ somites, RNA in situ); 1 more
- capns1b: (Pharyngula:Prim-25, RNA in situ); (Pharyngula:Prim-15, RNA in situ)
- kcnf1a: (Pharyngula:Prim-5, RNA in situ); (Pharyngula:Prim-15, RNA in situ); 5 more
- nefma: (Pharyngula:Prim-15, RNA in situ); (Pharyngula:Prim-25, RNA in situ); 6 more
- nkx1-2a: (Pharyngula:High-pec, RNA in situ); (Pharyngula:Prim-5, RNA in situ); 3 more
- maoa: (Larval:Protruding-mouth, RNA in situ); (Hatching:Long-pec, RNA in situ); 1 more
- lmo4a (LIM domain only 4a): (Pharyngula:Prim-15, RNA in situ); (Pharyngula:Prim-25, RNA in situ)
- rem1: (Pharyngula:Prim-15, RNA in situ); (Pharyngula:Prim-25, RNA in situ)
- nrip1a: (Pharyngula:Prim-25, RNA in situ); (Segmentation:20-25 somites, RNA in situ); 3 more
- islr2: (Larval:Day 5, RNA in situ); (Pharyngula:Prim-5, RNA in situ); 7 more
- ddb2: (Segmentation:20-25 somites, RNA in situ); (Segmentation:26+ somites, RNA in situ); 1 more
- capn1b: (Hatching:Long-pec, RNA in situ) PMID:18265014
- mcamb: (Pharyngula:Prim-5, RNA in situ)
- itm2ca: (Pharyngula:Prim-25, RNA in situ); (Segmentation:20-25 somites, RNA in situ); 3 more
- ppp1r14ab: (Pharyngula:Prim-5, RNA in situ); (Pharyngula:High-pec, RNA in situ); 5 more
- ccndx: (Segmentation:26+ somites, RNA in situ); (Segmentation:20-25 somites, RNA in situ); 6 more
- hes1: (Segmentation:5-9 somites, RNA in situ) PMID:31301200; (Pharyngula:Prim-25, RNA in situ) PMID:31301200; 1 more
- pcdh7b: (Segmentation:26+ somites, RNA in situ); (Pharyngula:Prim-25, RNA in situ); 3 more
- lrrc4.1: (Pharyngula:Prim-15, RNA in situ); (Pharyngula:Prim-25, RNA in situ); 3 more
- fzd3a (frizzled class receptor 3a): (Pharyngula:Prim-5, RNA in situ); (Pharyngula:High-pec, RNA in situ); 5 more
- dusp2: (Pharyngula:Prim-25, RNA in situ); (Pharyngula:High-pec, RNA in situ); 2 more
- atp6v0d1: (Pharyngula:Prim-15, RNA in situ); (Segmentation:20-25 somites, RNA in situ); 3 more
- slc6a1b (solute carrier family 6 member 1b): (Hatching:Long-pec, RNA in situ); (Pharyngula:Prim-25, RNA in situ); 6 more
- rufy3: (Pharyngula:Prim-25, RNA in situ); (Segmentation:26+ somites, RNA in situ); 3 more
- syt13: (Segmentation:26+ somites, RNA in situ); (Segmentation:14-19 somites, RNA in situ); 6 more
- hmx3a: (Segmentation:20-25 somites, RNA in situ); (Segmentation:26+ somites, RNA in situ); 6 more
- dlb: (Segmentation:14-19 somites, RNA in situ); (Segmentation:14-19 somites, RNA in situ) PMID:18550717; 7 more
- sb:cb8 (sb:cb8): (Pharyngula:High-pec, RNA in situ); (Hatching:Long-pec, RNA in situ); 2 more
- gata2a: (Pharyngula:High-pec, RNA in situ); (Pharyngula:Prim-5, RNA in situ); 5 more
- cdk5r1b (cyclin dependent kinase 5, regulatory subunit 1b (p35)): (Segmentation:26+ somites, RNA in situ); (Pharyngula:Prim-5, RNA in situ); 3 more
- cntn1a: (Segmentation:20-25 somites, RNA in situ); (Pharyngula:Prim-15, RNA in situ); 4 more
- rac3a: (Pharyngula:Prim-25, RNA in situ); (Pharyngula:Prim-5, RNA in situ); 3 more
- prkcz: (Larval:Day 6, immunohistochemistry) PMID:17403595; (Hatching:Long-pec, immunohistochemistry) PMID:17403595; 1 more
- cxcr4b: (Segmentation:20-25 somites, RNA in situ); (Pharyngula:Prim-15, RNA in situ); 3 more
- mbpa: (Hatching:Long-pec, RNA in situ); (Pharyngula:High-pec, RNA in situ)
- arid1aa: (Segmentation:20-25 somites, RNA in situ); (Pharyngula:Prim-5, RNA in situ); 5 more
- neurod4 (neuronal differentiation 4): (Segmentation:26+ somites, RNA in situ); (Pharyngula:Prim-5, RNA in situ); 4 more
- nrg2b: (Pharyngula:Prim-5, RNA in situ) PMID:18599505
- hpca: (Segmentation:26+ somites, RNA in situ); (Pharyngula:Prim-5, RNA in situ); 1 more
- gng3: (Pharyngula:Prim-15, RNA in situ); (Segmentation:26+ somites, RNA in situ); 3 more
- zgc:92827: (Segmentation:26+ somites, RNA in situ); (Pharyngula:Prim-5, RNA in situ); 1 more
- amph: (Pharyngula:Prim-5, RNA in situ)
- rgcc: (Hatching:Long-pec, RNA in situ); (Pharyngula:Prim-25, RNA in situ); 2 more
- nkx1-2b: (Larval:Day 5, RNA in situ); (Segmentation:26+ somites, RNA in situ); 4 more
- map3k4: (Pharyngula:Prim-25, RNA in situ); (Pharyngula:Prim-15, RNA in situ)
- pou2f2b: (Pharyngula:Prim-15, RNA in situ); (Segmentation:20-25 somites, RNA in situ); 5 more
- slc18a2: (Larval:Day 4, RNA in situ) PMID:18164283; (Hatching:Long-pec, RNA in situ) PMID:18164283
- atp2b1a: (Pharyngula:Prim-15, RNA in situ); (Pharyngula:Prim-25, RNA in situ); 3 more
- lurap1l: (Pharyngula:Prim-15, RNA in situ); (Pharyngula:Prim-25, RNA in situ)
- six2a: (Hatching:Long-pec, RNA in situ); (Pharyngula:High-pec, RNA in situ)
- sall1a: (Pharyngula:Prim-25, RNA in situ); (Pharyngula:Prim-15, RNA in situ); 3 more
- atp1a3a: (Segmentation:20-25 somites, RNA in situ); (Segmentation:26+ somites, RNA in situ); 1 more
- si:ch211-180f4.1: (Segmentation:20-25 somites, RNA in situ); (Segmentation:26+ somites, RNA in situ); 1 more
- hacd3: (Pharyngula:Prim-5, RNA in situ); (Segmentation:20-25 somites, RNA in situ); 3 more
- nr4a1: (Hatching:Long-pec, RNA in situ); (Pharyngula:High-pec, RNA in situ)
- rnd1a: (Pharyngula:Prim-25, RNA in situ); (Pharyngula:Prim-15, RNA in situ)
- camk2d2: (Hatching:Long-pec, RNA in situ); (Pharyngula:Prim-5, RNA in situ); 4 more
- spock1: (Segmentation:20-25 somites, RNA in situ); (Pharyngula:Prim-5, RNA in situ); 3 more

Structure: neuron
The basic cellular unit of nervous tissue. Each neuron consists of a body, an axon, and dendrites. Their purpose is to receive, conduct, and transmit impulses in the nervous system.
Identifier: ZFA:0009248
Parent terms: is a anatomical entity; is a electrically responsive cell; is a electrically signaling cell; part of nervous system
Child terms with annotated genes: hypocretin-secreting neuron (3); receptor cell (sensu Animalia) (268); interneuron (245); autonomic neuron (18); adrenergic neuron (1); peptidergic neuron (2); peripheral neuron (3); CNS neuron (sensu Vertebrata) (283); afferent neuron (118); efferent neuron (175); nitrergic neuron (1); primary neuron (141); secondary neuron (10); GABAergic neuron (7); glutamatergic neuron (7); dopaminergic neuron (12); serotonergic neuron (12); glycinergic neuron (1)
